Compounds and their targets, DGIdb
Organism: Homo sapiens
Each line gives the genes, then the name.

BIRC2 (TTD); BIRC7 (TTD); XIAP (TTD) -> PMID25980951-Compound-6
BIRC2 (TTD); XIAP (TTD) -> PMID25980951-Compound-19
BIRC2 (TTD); XIAP (TTD) -> PMID25980951-Compound-21
BIRC2 (TTD); XIAP (TTD) -> PMID25980951-Compound-42
BIRC2 (TTD); XIAP (TTD) -> PMID25980951-Compound-5
BIRC2 (TTD); XIAP (TTD) -> PMID25980951-Compound-20
BIRC2 (TTD); XIAP (TTD) -> PMID25980951-Compound-4
BIRC2 (TTD); XIAP (TTD) -> PMID25980951-Compound-22
BIRC2 (TTD); XIAP (TTD) -> PMID25980951-Compound-37
BIRC2 (TTD); XIAP (TTD) -> PMID25980951-Compound-3
BIRC2 (TTD); XIAP (TTD) -> PMID25980951-Compound-36
BIRC2 (TTD); XIAP (TTD) -> PMID25980951-Compound-38
BIRC2 (TTD); XIAP (TTD) -> PMID25980951-Compound-41
BIRC2 (TTD); XIAP (TTD) -> PMID25980951-Compound-7
BIRC2 (inhibitor; GuideToPharmacology); BIRC3 (inhibitor; GuideToPharmacology); XIAP (inhibitor; GuideToPharmacology) -> AZD5582
BIRC2 (inhibitor; GuideToPharmacology); XIAP (inhibitor; GuideToPharmacology) -> BV-6
BIRC3 (inhibitor; GuideToPharmacology); BIRC2 (inhibitor; GuideToPharmacology); XIAP (inhibitor; GuideToPharmacology) -> SM-337
BIRC5 (NCI) -> PLEVITREXED
BIRC5 (TTD) -> SURVIVIN MRNA ANTAGONIST EZN-3042
BIRC5 (TTD) -> ISIS 23722
BIRC5 (TTD) -> MAVEROPEPIMUT-S
BIRC5 (TTD) -> SURVAXM
BIRC5 (TdgClinicalTrial) -> SPC-3042
BIRC5 (inhibitor; GuideToPharmacology) -> COMPOUND III [PMID: 24080463]
BIRC5 (inhibitor; TALC) -> SEPANTRONIUM BROMIDE
BIRC5 (inhibitor; TALC, TdgClinicalTrial) -> LY2181308
BIRC5 (vaccine; ChEMBL) -> SVN53-67/M57-KLH PEPTIDE VACCINE
BLM (TTD) -> RM-2 GA-68
BLM (TTD) -> Demobesin
BLOC1S6 (inhibitor; ChEMBL) -> BALOXAVIR
BLOC1S6 (inhibitor; ChEMBL) -> BALOXAVIR MARBOXIL
BLOC1S6 (inhibitor; ChEMBL); PBRM1 (inhibitor; ChEMBL) -> FAVIPIRAVIR
BMP1 (inhibitor; GuideToPharmacology) -> COMPOUND 2 [PMID: 11934595]
BMP2 (DTC) -> ISOPROPYL 4-AMINOBENZOATE
BMP2 (DTC) -> METHYL 4-AMINOBENZOATE
BMP2 (DTC) -> BUTYL 4-ACETAMIDOBENZOATE
BMP2 (TTD) -> DWP-431
BMX (inhibitor; GuideToPharmacology) -> BMX-IN-1
BMX (inhibitor; GuideToPharmacology); TEC (inhibitor; GuideToPharmacology); BTK (inhibitor; GuideToPharmacology) -> ZYBT1
BPI (TTD) -> XOMA-629
